# Herpes Simplex Encephalitis 4

Organism: Rattus norvegicus
Source: Rat Genome Database disease ontology annotations
Evidence codes: ISO sequence orthology

Genes annotated directly (1):
- Ticam1 (TIR domain containing adaptor molecule 1): ISO from ClinVar PMID:22105173 | susceptibility, ISO from OMIM

Identifier: DOID:9008401
Synonyms: acute encephalopathy, infection-induced (herpes-specific), susceptibility to, 6; IIAE6
Parent terms: is a Herpes Simplex Encephalitis
